Relations of Homo sapiens PRIMPOL in curated interaction databases, through Pathway Commons

PRIMPOL interacts with ABHD18 (IntAct/BioGRID) [PMID 28514442, 33961781]; CDKN2D (IntAct/BioGRID) [PMID 32296183]; CLSPN (IntAct/BioGRID) [PMID 24126761]; ECI2 (IntAct/BioGRID) [PMID 28514442, 33961781]; HERC2 (IntAct/BioGRID) [PMID 28514442, 33961781]; MPP1 (IntAct/BioGRID) [PMID 32296183]; NAV1 (IntAct/BioGRID) [PMID 32296183]; NEURL4 (IntAct/BioGRID) [PMID 28514442, 33961781]; PSMA1 (IntAct/BioGRID) [PMID 32296183]; RFWD3 (IntAct/BioGRID) [PMID 24126761]; RPA1 (IntAct/BioGRID) [PMID 24126761]; RPA2 (IntAct/BioGRID) [PMID 24126761]; RPA3 (IntAct/BioGRID) [PMID 24126761]; RSPRY1 (IntAct/BioGRID) [PMID 28514442]; SMARCAL1 (IntAct/BioGRID) [PMID 24126761]; TIMELESS (IntAct/BioGRID) [PMID 24126761]; TIPIN (IntAct/BioGRID) [PMID 24126761]; TWNK (IntAct/BioGRID) [PMID 28514442, 33961781]; USP36 (BioGRID) [PMID 33237263]; WRNIP1 (BioGRID) [PMID 31061318].